microRNA set: regulation of melanocyte differentiation
Species: Homo sapiens
Database: miEAA, miRPathDB GO Biological process mature

microRNAs (10):
hsa-miR-224-5p, hsa-miR-153-3p, hsa-miR-205-5p, hsa-miR-708-5p, hsa-miR-29a-3p, hsa-miR-16-1-3p, hsa-miR-200b-3p, hsa-miR-200c-3p, hsa-miR-429, hsa-miR-125a-5p
